Relations of Homo sapiens UBD in MSigDB transcription factor motif sets, through Pathway Commons

UBD has its expression controlled by IRF1; IRF2; REL; RELA.